Relations of Homo sapiens PCNX2 in MSigDB transcription factor motif sets, through Pathway Commons

PCNX2 has its expression controlled by HNF1A; LEF1; TCF3.